Gene set: ligand-gated ion channel activity (GO:0015276)
Species: Drosophila melanogaster
Database: FlyEnrichr library GO Molecular Function 2018
Set type: genes annotated to a Gene Ontology molecular function

Genes (83):
Ir56b, alka, Rdl, Ir48c, Ir75b, Ir7g, Lcch3, Ir75c, Ir7d, Ir56d, Ir52c, Ir21a, Ir54a, Ir60e, nAChRalpha3, Ir94f, Ir94h, Ir51b, Ir94a, Ir64a, Ir7a, Ir52d, nAChRalpha6, Ir52a, Ir68a,
Ir56c, Grd, nAChRbeta3, Ir60a, Ir68b, nAChRalpha2, nAChRalpha7, Ir11a, Ir20a, GluClalpha, nAChRbeta2, Ir94c, nAChRalpha5, TrpA1, Ir60b, CG8916, Ir7c, Ir31a, ort, Ir87a, GluRIB, Ir7f, CG6927, Ir67b, Ir76a,
Ir94d, Ir56a, Ir10a, Ir7e, Ir7b, Ir94b, Ir75d, Ir41a, Ir94e, Ir67a, SecCl, nAChRalpha1, Ir52b, Ir76b, Ir48b, Ir94g, HisCl1, Ir67c, Ir60d, Trpml, nAChRalpha4, Ir85a, Ir25a, pHCl-2, Ir62a,
Ir100a, nAChRbeta1, Ir8a, Ir47a, Ir40a, NtR, Ir75a, Ir93a
